RMD1 (Saccharomyces cerevisiae): relations recorded in curated interaction databases

RMD1 interacts with CCR4 (BioGRID) [PMID 29158339]; MSL1 (BioGRID) [PMID 9207794]; NAB2 (BioGRID) [PMID 19840948]; SSA1 (IntAct) [PMID 19536198]; TPK1 (BioGRID) [PMID 16319894].